Aldehyde Dehydrogenase (NAD+) Activity (GO:0004029)
Homo sapiens, Enrichr library GO Molecular Function 2026

Set type: genes annotated to a Gene Ontology molecular function
Resource: http://www.geneontology.org/

Genes (22):
ADH4, ADH5, AKR1B1, AKR1B10, AKR1C3, AKR1C4, ALDH16A1, ALDH1A1, ALDH1A2, ALDH1A3, ALDH1B1, ALDH1L1, ALDH1L2, ALDH2, ALDH3A1, ALDH3A2, ALDH3B1, ALDH3B2, ALDH4A1, ALDH7A1, ALDH8A1, ALDH9A1
